Pathway: Histidine Metabolism
Species: Homo sapiens
Database: SMPDB, Enrichment Map gene sets
Identifier: SMP0000044

Genes (17):
- ALDH2 (aldehyde dehydrogenase 2 family member)
- ALDH3A1 (aldehyde dehydrogenase 3 family member A1)
- AMDHD1 (amidohydrolase domain containing 1)
- AOC1 (amine oxidase copper containing 1)
- CARNMT1 (carnosine N-methyltransferase 1)
- CARNS1 (carnosine synthase 1)
- CNDP1 (carnosine dipeptidase 1)
- CNDP2 (carnosine dipeptidase 2)
- FTCD (formimidoyltransferase cyclodeaminase)
- HAL (histidine ammonia-lyase)
- HARS1 (histidyl-tRNA synthetase 1)
- HARS2 (histidyl-tRNA synthetase 2, mitochondrial)
- HDC (histidine decarboxylase)
- HNMT (histamine N-methyltransferase)
- MAOA (monoamine oxidase A)
- PRMT3 (protein arginine methyltransferase 3)
- UROC1 (urocanate hydratase 1)
